Organism: Homo sapiens
Source: Probes & Drugs

Targets (10):
- AKR1B1 (aldo-keto reductase family 1 member B): biochemical pActivity 6.26
- AKR1C21: biochemical pActivity 4.48
- EPHX2 (epoxide hydrolase 2): biochemical pActivity 4.66
- L3MBTL1 (L3MBTL histone methyl-lysine binding protein 1): biochemical pActivity 4.7
- MAOA (monoamine oxidase A): biochemical pActivity 4.75
- P4HB (prolyl 4-hydroxylase subunit beta): biochemical pActivity 5.61
- PIM2 (Pim-2 proto-oncogene, serine/threonine kinase): biochemical pActivity 4.6
- PPO2: biochemical pActivity 4.0
- SLCO2B1 (solute carrier organic anion transporter family member 2B1): cellular pActivity 4.2
- XDH (xanthine dehydrogenase): biochemical pActivity 4.83

Compound: QUERCITRIN
